long-chain fatty acid import into peroxisome
Mus musculus, Gene Ontology annotations

The directed movement of a long-chain fatty acid into a peroxisome. A long-chain fatty acid has an aliphatic tail containing 13 to 22 carbons.

Identifier: GO:0015910
Synonyms: peroxisomal long-chain fatty acid import; peroxisomal long-chain fatty acid uptake
Parent terms: is a long-chain fatty acid transport; is a peroxisomal membrane transport; is a intracellular lipid transport; is a fatty acid transmembrane transport
Aspect: biological process
Evidence codes: IBA biological aspect of ancestor; IEA electronic annotation; ISO sequence orthology; ISS sequence or structural similarity

Genes annotated directly (4):
- Abcd2 (ATP-binding cassette, sub-family D member 2): involved in, IBA
- Abcd4 (ATP-binding cassette, sub-family D member 4): involved in, IBA
- Abcd1 (ATP-binding cassette, sub-family D member 1): involved in, IEA; ISS; IBA; ISO
- Abcd3 (ATP-binding cassette, sub-family D member 3): involved in, IEA; ISS; IBA; ISO
